DIMT1
Homo sapiens, Harmonizome dataset Pathway Commons Protein-Protein Interactions

DIM1 dimethyladenosine transferase 1 homolog (S. cerevisiae).  (NCBI Entrez Gene Database, 27292)

Link: http://www.ncbi.nlm.nih.gov/gene/27292
Set type: interacting protein
Association: protein-protein associations from low-throughput or high-throughput protein-protein interaction data
Measurement: association by data aggregation

Genes (969):
AARS1, AASS, ABCB7, ABCE1, ABCF1, ACACA, ACAT1, ACLY, ACO2, ACOT13, ACOT8, ACSM3, ACTBL2, ACTL6A, ACTN4, ACTR2, ACTR3, AFDN, AGFG1, AGO1, AHCYL1, AHNAK, AIFM1, AIMP2, AK2,
AKAP8, AKAP8L, AKR1C1, ALDH18A1, ALDH1B1, ALDOA, ALYREF, AMOT, ANKHD1, ANP32B, ANXA1, ANXA2, AP2A1, AP2A2, AP2B1, AP2M1, AP2S1, APOBEC3C, APOE, APP, APRT, ARAP1, ARCN1, ARF1, ARF4,
ARF5, ARF6, ARHGEF1, ARHGEF2, ARL1, ARL2, ARPC3, ARPC4, ASNS, ASS1, ATAD3A, ATAD3B, ATP1A1, ATP2A2, ATP5F1A, ATP5F1B, ATP5F1C, ATP5MF, ATP5PO, ATP6V1B2, BAG2, BAG3, BAG6, BCLAF1, BCR,
BLVRB, BMI1, BMP2K, BMS1, BOLA2, BRIX1, BROX, BYSL, BZW2, C1QBP, C8orf33, CA2, CACYBP, CAND1, CAP1, CAPRIN1, CAPZA1, CAPZB, CBX3, CBX8, CCAR1, CCN1, CCNC, CCT2, CCT3,
CCT4, CCT5, CCT6A, CCT8, CDC5L, CDK1, CDK19, CDK8, CELF2, CEPT1, CFL1, CHAMP1, CHD4, CHLSN, CHTF18, CKAP5, CLIC2, CLIC5, CLNS1A, CLTB, CLTC, CMSS1, CNBP, CNN2, CNOT1,
COASY, COMT, COPA, COPB1, COPE, COPG1, COPG2, CORO1B, CORO1C, CPNE1, CPNE3, CPSF6, CPSF7, CRKL, CSE1L, CSNK1A1, CSNK1A1L, CSNK2A1, CSNK2B, CTSD, CTSH, CYCS, DAB2, DBN1, DDX1,
DDX17, DDX18, DDX20, DDX21, DDX31, DDX39A, DDX3X, DDX42, DDX47, DDX5, DDX50, DDX52, DDX6, DGKZ, DHX15, DHX16, DHX30, DHX36, DHX9, DIAPH1, DICER1, DLD, DLX4, DNAJA1, DNAJA2,
DNAJA3, DNAJB1, DNAJB6, DNALI1, DNM2, DNMT1, DPM1, DYNC1H1, EBNA1BP2, ECPAS, EDC4, EEF1A1, EEF1B2, EEF1E1, EEF1G, EEF2, EFTUD2, EIF2B2, EIF2B3, EIF2S1, EIF2S3, EIF3B, EIF3C, EIF3E, EIF3F,
EIF3I, EIF3K, EIF4A1, EIF4A3, EIF4ENIF1, EIF4H, EIF5, EIF5B, EIF6, ELAVL1, ELP1, EMD, EMG1, ENO1, EP300, EP400, EPB41, EPN1, EPRS1, EPS15, EPS15L1, ERCC3, ERLIN1, ERLIN2, ESCO2,
ESD, ESYT1, ESYT2, ETFA, EXOC4, EXOSC10, EXOSC2, EXOSC3, EXOSC6, FANCD2, FARSB, FAU, FBL, FBXW7, FBXW8, FDFT1, FECH, FEN1, FERMT3, FKBP3, FKBP4, FLG2, FLNA, FLNB, FLNC,
FLOT1, FLOT2, FMR1, FN1, FSCN1, FUS, FXR2, G6PD, GALE, GALK1, GANAB, GAR1, GART, GCDH, GCN1, GDI2, GEMIN2, GEMIN4, GLRX3, GLUD1, GMPS, GNAI3, GNB1, GNB1L, GNL3,
GOLGA7, GP1BB, GPRASP2, GRWD1, GSTK1, GSTO1, GSTP1, GTF2I, GTF3C1, GTF3C2, GTF3C3, GTF3C4, GTPBP1, GTPBP4, H1-10, H1-4, H1-5, H2AC1, H2AC4, H2AZ2, H2BC1, H2BC11, H2BC12, H2BC12L, H2BC13,
H2BC3, H3C2, H4C6, HACL2, HADHA, HADHB, HASPIN, HAUS7, HBG1, HBZ, HDAC1, HDAC2, HDGF, HEATR1, HELLS, HERC2, HIGD1A, HIP1, HK2, HLF, HMGA1, HMGB1, HMGB2, HMGN5, HNRNPA0,
HNRNPA2B1, HNRNPA3, HNRNPC, HNRNPDL, HNRNPF, HNRNPH2, HNRNPK, HNRNPL, HNRNPM, HNRNPU, HP1BP3, HSP90AA1, HSP90AB1, HSPA1B, HSPA1L, HSPA5, HSPB1, HSPD1, HSPE1, HSPG2, HSPH1, HUWE1, IDH3A, IDH3B, IDH3G,
IDI1, IGF2BP1, IGF2BP2, IGF2BP3, IGF2R, ILF2, ILF3, ILK, IMMT, IMPDH2, INTS10, INTS13, INTS14, INTS15, IPO13, IPO4, IPO5, IPO7, IPO9, IQGAP1, IQGAP2, IQGAP3, IRAK1, IRS4, ITGA4,
ITGA5, ITGAV, ITGB1, ITSN2, KANK2, KARS1, KIDINS220, KIF20B, KIF2A, KPNA2, KPNA3, KPNA4, KPNB1, KRI1, KRR1, KRT1, KRT10, KRT18, KRT2, KRT31, KRT5, KRT9, LARP1, LAS1L, LASP1,
LCP1, LDHA, LDHB, LGALS1, LIG3, LMNA, LMNB1, LONP1, LRBA, LRPPRC, LRRC47, LRRC59, LSM12, LTV1, LUC7L3, LYPLA1, LYPLA2, MACF1, MACROD1, MAGED1, MAP2, MAP4, MAPK1, MAPKAP1, MAPRE1,
MARS1, MATR3, MAX, MCF2L, MCM2, MCM3, MCM4, MCM6, MCM7, MDH2, MDN1, MED1, MED10, MED11, MED12, MED13, MED13L, MED14, MED15, MED16, MED17, MED18, MED19, MED20, MED21,
MED22, MED23, MED24, MED25, MED26, MED27, MED28, MED29, MED30, MED31, MED4, MED6, MED7, MED8, MED9, MIF, MMS19, MOGS, MOV10, MPP1, MRPL13, MRPL43, MRPS14, MRPS21, MRPS22,
MRPS23, MRPS26, MRPS28, MRPS31, MRPS34, MRPS35, MRPS6, MRTO4, MSH2, MSH3, MSH6, MSI2, MSN, MTREX, MYBBP1A, MYC, MYH10, MYH9, MYL12B, MYL4, MYL6, MYO18A, MYO5C, MYO9A, MYO9B,
NAA15, NAA38, NACA, NAPA, NAPG, NARS1, NAT10, NBN, NCBP1, NDUFA2, NDUFA5, NDUFA8, NDUFA9, NDUFS1, NDUFS2, NDUFS3, NDUFV2, NECAP2, NEDD9, NEK9, NELFB, NFIL3, NHP2, NMT1, NONO,
NOP2, NOP56, NOP58, NPM1, NUCLEOLIN, NUDC, NUP133, NUP153, NUP155, NUP188, NUP205, NUP210, OAT, OGA, OLA1, P4HA1, PA2G4, PABPC1, PABPC3, PAFAH1B2, PAFAH1B3, PAICS, PAK1IP1, PARP1, PCBP1,
PCBP2, PCGF1, PCGF2, PCGF3, PCGF5, PCGF6, PCM1, PCNA, PDAP1, PDCD10, PDCD11, PDCD5, PDCD6, PDHA1, PDHB, PDIA6, PDLIM5, PELO, PELP1, PES1, PFDN2, PFKL, PFKP, PFN1, PGAM5,
PGK1, PHB1, PHB2, PHC2, PHF5A, PHGDH, PI4KA, PICALM, PKM, PLEC, PLK1, PLOD3, PLRG1, PMVK, PNP, POLD1, POLDIP3, POLE, POLR1A, POLR1C, POLR2A, POLR2B, POLR2C, POLR2D, POLR2E,
POLR2F, POLR2G, POLR2H, POLR2I, POLR2J, POLR2L, POLRMT, PPAN, PPID, PPIH, PPP1CA, PPP1CB, PPP1CC, PPP2CA, PPP2R1A, PPP6C, PPT1, PRDX1, PRDX3, PRDX6, PRKCB, PRKDC, PRMT1, PRMT5, PRPF19,
PRPF4, PRPF6, PRPF8, PRPS2, PSIP1, PSMA1, PSMA2, PSMA3, PSMA4, PSMA5, PSMA6, PSMA7, PSMB1, PSMB2, PSMB3, PSMB4, PSMB5, PSMB6, PSMC1, PSMC2, PSMC3, PSMC4, PSMC5, PSMC6, PSMD11,
PSMD12, PSMD13, PSMD2, PSMD3, PSMD4, PSMD9, PSME3, PSME4, PSMG1, PSMG2, PTBP1, PTGES2, PTGES3, PTPN11, PTPN14, PUF60, PUM3, PWP2, PYCR2, QARS, QKI, RAB10, RAB11B, RAB35, RAB5C,
RAB7A, RAC1, RACK1, RAD50, RAE1, RAF1, RALY, RANBP1, RANBP2, RANBP9, RAP1B, RAP2B, RBBP4, RBM12, RBM39, RCC1, RCC2, RFC1, RFC2, RFC3, RFC4, RFC5, RING1, RIOX1, RNF2,
RNGTT, RNH1, RPA1, RPA2, RPL10, RPL10A, RPL11, RPL12, RPL13, RPL13A, RPL14, RPL15, RPL17, RPL18, RPL18A, RPL19, RPL21, RPL22, RPL23, RPL23A, RPL24, RPL26, RPL27A, RPL28, RPL29,
RPL3, RPL31, RPL32, RPL34, RPL35, RPL35A, RPL36, RPL37A, RPL38, RPL4, RPL5, RPL6, RPL7, RPL7A, RPL8, RPLP0, RPLP2, RPN1, RPN2, RPP30, RPS10, RPS11, RPS13, RPS15, RPS15A,
RPS16, RPS19, RPS2, RPS23, RPS24, RPS25, RPS26, RPS3, RPS3A, RPS4X, RPS5, RPS6, RPS7, RPS8, RPS9, RRP1B, RSL1D1, RSU1, RTCB, RTRAF, RUVBL1, RUVBL2, S100A7, S100A8, SAR1A,
SAR1B, SARS1, SART3, SCAP, SCRIB, SEC22B, SEC23B, SEC24C, SEC31A, SEC61A1, SEC61B, SEPTIN11, SEPTIN2, SEPTIN7, SEPTIN9, SET, SETD2, SF1, SF3A3, SF3B1, SF3B3, SFPQ, SHOC2, SIPA1, SKP1,
SLC25A1, SLC25A11, SLC25A12, SLC25A13, SLC25A3, SLC25A5, SLC2A1, SLC3A2, SLIRP, SLIT2, SMAP2, SMARCA4, SMARCA5, SMARCC1, SMC2, SMC3, SMC4, SMCHD1, SNAP23, SNAP29, SND1, SNRNP200, SNRNP70, SNRPA, SNRPA1,
SNRPB, SNRPD1, SNRPD3, SNRPE, SNU13, SPAG9, SPTBN1, SPTLC1, SQOR, SQSTM1, SRI, SRM, SRP14, SRPK1, SRRM2, SRSF1, SRSF2, SRSF3, SRSF5, SRSF7, SRSF9, SSB, SSBP1, SSR1, SSR4,
SSRP1, ST13, STAT5B, STAU1, STIP1, STOM, STON2, STRAP, STX4, STXBP3, SUB1, SUCLG1, SUMO2, SUPT16H, SUPT5H, SYNCRIP, SYNE1, TALDO1, TARDBP, TARS1, TBC1D15, TBL2, TCP1, TEX10, TFAM,
TFRC, TGM2, THOC2, TIA1, TK1, TKT, TLN1, TMLHE, TMPO, TOP1, TOP2A, TPM3, TPR, TRAP1, TRAPPC3, TRIM28, TRMT112, TRMT1L, TRRAP, TSR1, TTC27, TTC9C, TTLL12, TTN, TUBA4A,
TUBB, TUBB4B, TUBB6, TUBG1, TUBGCP2, TUFM, TXN, TYMS, U2AF1, U2AF2, U2SURP, UBA52, UBB, UBC, UBE2L3, UBE2M, UBE2N, UBE2NL, UBE3C, UBL5, UBR1, UBR2, UBR4, UPF1, USP15,
USP39, USP42, UTP18, VAMP8, VAPA, VASP, VCAM1, VCL, VDAC1, VPS26A, VPS28, VPS35, WDR18, WDR36, WDR5, WDR77, XPO1, XPO5, XPOT, XRCC5, XRCC6, XRN1, YARS1, YBX1, YBX3,
YES1, YTHDC2, YTHDF2, YWHAB, YWHAE, YWHAG, YWHAH, YWHAQ, YWHAZ, ZBTB9, ZC3HAV1, ZCCHC3, ZFR, ZNF121, ZNF281, ZNF326, ZNF717, ZW10, ZYX
